RARA (retinoic acid receptor alpha)
Homo sapiens, ChEA3 tissue library, muscle

Content: genes co-expressed with the factor in samples of this tissue

Co-expressed genes (300):
CIC, DVL3, BCL9L, GLIS2, GIT1, ATN1, PHF13, WIZ, ZMIZ2, FHIP2B, TSC22D4, ARHGEF17, ZNF512B, MRTFA, MED15, CRTC1, ATXN7L3, RING1, ERF, NCKAP5L, HDAC7, MLLT1, SKI, ARHGAP23, RAB11B,
SUPT5H, PCGF2, LDB1, ZMIZ1, CTDSP1, DMWD, IRF2BPL, TRAF7, CSNK1D, PTMS, CLCN7, ZDHHC8, RAI1, EEIG1, RELA, MAPK7, STRN4, TEAD3, SCAF1, PIK3R2, PPP6R1, SIX5, CRTC3, SF3A2, GRINA,
GPR137, LZTS2, FBXL7, FBRS, PSKH1, CTIF, SAMD4B, PYGO2, CRAMP1, RANBP3, MGRN1, PHETA1, TSPAN9, SORBS3, FGD1, BCAR1, ZYX, ARAP1, TNRC18, FAAP100, NAB2, SPPL3, PALM, SLC75A1, FAM171A2,
FZD2, DGCR2, CFAP410, LRFN4, ZBTB22, CSK, MSL1, SCAMP2, SSBP4, PHF1, RTL8C, LTBP3, SLC4A2, ZNF362, PLXNB2, PPP1R12C, SIRPA, DDAH2, CDC42EP1, PIP5K1C, GAS2L1, ANKRD13B, TCF3, TMEM184B, GNB2,
SYNGAP1, VPS37B, NACAD, TMEM259, B3GNT8, SYDE1, TBC1D9B, AGAP3, SAMD1, TGFB1I1, RTL5, MAP1S, SOX12, ZNF598, TADA3, ATXN2L, PLEKHG2, RBCK1, NISCH, TEAD2, TFE3, NHSL3, TNPO2, AEBP1, IP6K1,
DVL2, PTPN23, REXO1, RP11-1166P10.1, CD81, NCDN, MTA1, PACS1, CNOT12, DBN1, ZNF446, ZNF580, SLC39A13, GMEB2, PRRC2A, UPF1, ZNF384, AKT1, INF2, TAF6, TMEM240, SSH3, ZFPM1, KMT2B, RIPOR1,
A4GALT, CLSTN3, ATF6B, TUBG2, AP2A2, FKBP8, R3HDM4, PHLDA3, RALY, RHBDF1, NSMF, RUSF1, MINK1, CDK9, ATG4B, PPP1R9B, PLXNA1, SPPL2B, ZC3H7B, ARL8A, GORASP1, AP2A1, WASF2, VPS9D1, ZNF219,
NDST1, ABL1, GRN, PLXNB1, CHMP1A, TCF7L1, SLC35E2B, CYB5R3, TMEM198, CCDC102A, ZNF444, NUMBL, POLDIP3, MED16, STK11IP, COQ8B, ZBTB12, PCNX3, TMEM115, MROH6, KCNIP3, GNA12, NUCB1, PIGQ, ZNF513,
CLIP3, EHD1, EDC4, HACL2, SCAMP4, UBALD1, JUND, NCKIPSD, DOT1L, BTBD2, SLC12A4, CNOT3, EXOC7, INTS15, SELENON, ITPKC, ADAMTS10, TMEM129, ZFP36L1, RTL6, TMEM127, HNRNPA0, CPSF1, MEGF8, FOXO6,
RBM15B, ACAP3, MADCAM1, TET3, DLG4, TRIM8, CIZ1, RAB3IL1, SEPTIN9, EFEMP2, NCOR2, HNRNPUL1, BAHD1, PRRC2B, PGAP6, CLPTM1, TPRN, ARHGAP39, UBE2I, RNF44, SH3GLB2, MAPK8IP3, NRSN2, LCAT, ABCA2,
LRCH4, CBARP, MCRIP1, C8orf58, SH3GL1, RIN3, HIRA, HNRNPUL2-BSCL2, SREBF2, TBC1D25, ZCCHC24, PRMT2IP, SYVN1, MYADM, SIRT6, TEPSIN, ATP13A1, CMTM3, ZC3H3, DTX4, TBC1D20, SEPTIN5, CXXC1, LRRC14, RAB11FIP5,
PXN, VPS37D, ABR, GLI4, KAZN, WFS1, ANAPC2, PRKAR1B, ST3GAL4, NECTIN1, RHOT2, MGAT4B, PCDHGC3, NLGN2, METRNL, RAVER1, MIDN, RFNG, MAMLD1, SAMD10, ARHGAP1, STING1, CSDC2, DTX3, CBX6
